Organism: Schizosaccharomyces pombe
Source: Gene Ontology annotations
Aspect: biological process
Evidence codes: EXP inferred from experiment; IBA biological aspect of ancestor; IC inferred by curator; IDA direct assay; IGI genetic interaction; IMP mutant phenotype; ISM sequence model; ISO sequence orthology

Genes annotated directly (13):
- hxk1 (hexokinase 1): involved in, IC PMID:8549830
- eno101 (enolase): involved in, ISM
- pfk1 (6-phosphofructokinase): involved in, EXP PMID:11015725; IBA
- pgi1 (glucose-6-phosphate isomerase): involved in, IC
- eno102 (enolase): involved in, ISM
- fba1 (fructose-bisphosphate aldolase Fba1): involved in, IMP PMID:39378339
- pyk1 (pyruvate kinase): involved in, IDA PMID:9790887
- hxk2 (hexokinase 2): involved in, IMP PMID:9790975
- tdh1 (glyceraldehyde-3-phosphate dehydrogenase Tdh1): involved in, IC
- gpm1 (phosphoglycerate mutase Gpm1): involved in, IBA
- tpi1 (triose-phosphate isomerase Tpi1): involved in, IGI with SGD:S000002457 PMID:3912263
- gpd3 (glyceraldehyde 3-phosphate dehydrogenase Gpd3): involved in, ISO
- pgk1 (phosphoglycerate kinase Pgk1): involved in, ISO

GO term: canonical glycolysis
The glycolytic process that begins with the conversion of glucose to glucose-6-phosphate by glucokinase activity. Glycolytic processes are the chemical reactions and pathways resulting in the breakdown of a carbohydrate into pyruvate, with the concomitant production of a small amount of ATP.
Identifier: GO:0061621
Parent terms: is a glucose catabolic process; is a glycolytic process through glucose-6-phosphate
